Gene list: TG(20:0/24:1(15Z)/20:5(5Z,8Z,11Z,14Z,17Z))
Species: Homo sapiens
Database: Harmonizome dataset HMDB Metabolites of Enzymes
Link: http://www.hmdb.ca/metabolites/HMDB45863
Set type: metabolite
Association: protein-metabolite associations by manual literature curation
Measurement: association by literature curation

Genes (34):
- APOA1 (apolipoprotein A1)
- APOA4 (apolipoprotein A4)
- APOA5 (apolipoprotein A5)
- APOB (apolipoprotein B)
- APOC3 (apolipoprotein C3)
- APOE (apolipoprotein E)
- CD36 (CD36 molecule (CD36 blood group))
- CEL (carboxyl ester lipase)
- CES1 (carboxylesterase 1)
- CETP (cholesteryl ester transfer protein)
- CPT1A (carnitine palmitoyltransferase 1A)
- CPT1B (carnitine palmitoyltransferase 1B)
- CPT2 (carnitine palmitoyltransferase 2)
- DGAT1 (diacylglycerol O-acyltransferase 1)
- DGAT2 (diacylglycerol O-acyltransferase 2)
- LIPA (lipase A, lysosomal acid type)
- LIPC (lipase C, hepatic type)
- LIPE (lipase E, hormone sensitive type)
- LIPF (lipase F, gastric type)
- LIPG (lipase G, endothelial type)
- LPL (lipoprotein lipase)
- MGLL (monoglyceride lipase)
- MOGAT1 (monoacylglycerol O-acyltransferase 1)
- MOGAT2 (monoacylglycerol O-acyltransferase 2)
- MOGAT3 (monoacylglycerol O-acyltransferase 3)
- MTTP (microsomal triglyceride transfer protein)
- P4HB (prolyl 4-hydroxylase subunit beta)
- PLB1 (phospholipase B1)
- PNLIP (pancreatic lipase)
- PNLIPRP1 (pancreatic lipase related protein 1)
- PNLIPRP2 (pancreatic lipase related protein 2 (gene/pseudogene))
- PNPLA3 (patatin like domain 3, 1-acylglycerol-3-phosphate O-acyltransferase)
- PNPLA4 (patatin like domain 4, phospholipase and triacylglycerol lipase)
- SLC27A1 (solute carrier family 27 member 1)
